Organism: Rattus norvegicus
Source: miEAA, GO Annotations indirect mature

microRNAs (8):
- rno-miR-181a-5p
- rno-miR-30b-5p
- rno-miR-21-5p
- rno-miR-29b-3p
- rno-miR-30c-5p
- rno-miR-30a-5p
- rno-let-7d-3p
- rno-miR-34a-5p

microRNA set: fibroblast proliferation (GO:0048144)
